Esophagus - Mucosa Female 50-59
Homo sapiens, Enrichr library GTEx Tissues V8 2023

Set type: genes expressed above or below average in a tissue or tissue sample
Resource: https://gtexportal.org/home/

Up-regulated or higher (100):
- A2ML1 (alpha-2-macroglobulin like 1)
- ADH7 (alcohol dehydrogenase 7 (class IV), mu or sigma polypeptide)
- ALDH3A1 (aldehyde dehydrogenase 3 family member A1)
- ANXA1 (annexin A1)
- AQP3 (aquaporin 3 (Gill blood group))
- BARX2 (BARX homeobox 2)
- CALML3 (calmodulin like 3)
- CAPN1 (calpain 1)
- CAPN14 (calpain 14)
- CIMAP2 (ciliary microtubule associated protein 2)
- CLCA2 (chloride channel accessory 2)
- CRABP2 (cellular retinoic acid binding protein 2)
- CRNN (cornulin)
- CSTA (cystatin A)
- CSTB (cystatin B)
- CYSRT1 (cysteine rich tail 1)
- DSC2 (desmocollin 2)
- DSG3 (desmoglein 3)
- DYNAP (dynactin associated protein)
- EDAR (ectodysplasin A receptor)
- EHF (ETS homologous factor)
- EMP1 (epithelial membrane protein 1)
- EPGN (epithelial mitogen)
- EPHA1 (EPH receptor A1)
- EPHA2 (EPH receptor A2)
- EVPLL (envoplakin like)
- FABP5 (fatty acid binding protein 5)
- FAM110C (family with sequence similarity 110 member C)
- FAM135A (family with sequence similarity 135 member A)
- FGFBP1 (fibroblast growth factor binding protein 1)
- FUT6 (fucosyltransferase 6)
- GBP6 (guanylate binding protein family member 6)
- GJB2 (gap junction protein beta 2)
- GPR78 (G protein-coupled receptor 78)
- GSTP1 (glutathione S-transferase pi 1)
- IL1RN (interleukin 1 receptor antagonist)
- IL36A (interleukin 36 alpha)
- KLK13 (kallikrein related peptidase 13)
- KRT13 (keratin 13)
- KRT15 (keratin 15)
- KRT4 (keratin 4)
- KRT6A (keratin 6A)
- LPAR5 (lysophosphatidic acid receptor 5)
- LY6D (lymphocyte antigen 6 family member D)
- LYPD2 (LY6/PLAUR domain containing 2)
- MAB21L3 (mab-21 like 3)
- MALL (mal, T cell differentiation protein like)
- MPZL2 (myelin protein zero like 2)
- MUC21 (mucin 21, cell surface associated)
- NMU (neuromedin U)
- OTOP3 (otopetrin 3)
- PAX9 (paired box 9)
- PITX1 (paired like homeodomain 1)
- PPL (periplakin)
- PROM2 (prominin 2)
- PRSS27 (serine protease 27)
- RAB10 (RAB10, member RAS oncogene family)
- RAB25 (RAB25, member RAS oncogene family)
- RABGGTA (Rab geranylgeranyltransferase subunit alpha)
- RAET1E (retinoic acid early transcript 1E)
- RAET1L (retinoic acid early transcript 1L)
- RHCG (Rh family C glycoprotein)
- RIPK4 (receptor interacting serine/threonine kinase 4)
- S100A14 (S100 calcium binding protein A14)
- S100A16 (S100 calcium binding protein A16)
- S100A2 (S100 calcium binding protein A2)
- S100A8 (S100 calcium binding protein A8)
- SACK1A (scaffolding CK1 anchoring protein A)
- SAMD9 (sterile alpha motif domain containing 9)
- SERPINB13 (serpin family B member 13)
- SIM2 (SIM bHLH transcription factor 2)
- SMAGP (small cell adhesion glycoprotein)
- SOX15 (SRY-box transcription factor 15)
- SPINK5 (serine peptidase inhibitor Kazal type 5)
- SPRR1A (small proline rich protein 1A)
- SPRR2A (small proline rich protein 2A)
- SPRR3 (small proline rich protein 3)
- TACSTD2 (tumor associated calcium signal transducer 2)
- TBX6 (T-box transcription factor 6)
- TGM1 (transglutaminase 1)
- TGM3 (transglutaminase 3)
- THSD4 (thrombospondin type 1 domain containing 4)
- TMEM184A (transmembrane protein 184A)
- TMEM40 (transmembrane protein 40)
- TMPRSS11A (transmembrane serine protease 11A)
- TMPRSS11B (transmembrane serine protease 11B)
- TMPRSS11D (transmembrane serine protease 11D)
- TMPRSS11E (transmembrane serine protease 11E)
- TMPRSS4 (transmembrane serine protease 4)
- TRIM16 (tripartite motif containing 16)
- TTC22 (tetratricopeptide repeat domain 22)
- TTC9 (tetratricopeptide repeat domain 9)
- TTLL12 (tubulin tyrosine ligase like 12)
- TXN (thioredoxin)
- TXNDC17 (thioredoxin domain containing 17)
- UGT1A7 (UDP glucuronosyltransferase family 1 member A7)
- USH1G (USH1 protein network component sans)
- VSIG10L (V-set and immunoglobulin domain containing 10 like)
- ZDHHC13 (zDHHC palmitoyltransferase 13)
- ZNF185 (zinc finger protein 185 with LIM domain)
